Organism: Homo sapiens
Source: GenCC gene-disease validity submissions

Genes (1):
- EXOSC8 (exosome component 8): limited (autosomal recessive, Ambry Genetics); limited (unknown, Labcorp Genetics (formerly Invitae)) PMID:24989451 PMID:27457812; moderate (autosomal recessive, G2P) PMID:24989451 PMID:34210538; strong (autosomal recessive, PanelApp Australia) PMID:24989451

Disease: pontocerebellar hypoplasia, type 1C
Identifier: MONDO:0014485
